hyd5 iModulon
Salmonella enterica Typhimurium LT2, iModulonDB, dataset core

Category: Uncharacterized
Method: independent component analysis of an RNA expression compendium
Expression variance explained: 0.53%

Member genes:
- ompF (STM0999): outer membrane protein 1a (ia;b;f), porin [Cell wall/membrane/envelope biogenesis]
- STM1531: putative hydrogenase [Energy production and conversion]
- STM1532: putative dehydrogenase protein [Energy production and conversion]
- STM1533: putative hydrogenase [Energy production and conversion]
- STM1534: putative hydrogenase [Function unknown]
- STM1535: putative hydrogenase protein [Post-translational modification, protein turnover,and chaperones]
- STM1536: putative hydrogenase maturation protease [Amino acid transport and metabolism]
- STM1537: putative Ni/Fe-hydrogenase 1 b-type cytochrome subunit [Energy production and conversion]
- STM1538: putative hydrogenase-1 large subunit [Energy production and conversion]
- STM1539: putative hydrogenase-1 small subunit [Energy production and conversion]
- STM1540: putative hydrolase [Cell wall/membrane/envelope biogenesis]
- STM1585: putative outer membrane lipoprotein [Cell wall/membrane/envelope biogenesis]
- slsA (STM3761): putative inner membrane protein [Secondary metabolites biosynthesis, transport, and catabolism]
